ICAM5
Homo sapiens, Harmonizome dataset Pathway Commons Protein-Protein Interactions

intercellular adhesion molecule 5, telencephalin. The protein encoded by this gene is a member of the intercellular adhesion molecule (ICAM) family. All ICAM proteins are type I transmembrane glycoproteins, contain 2-9 immunoglobulin-like C2-type domains, and bind to the leukocyte adhesion LFA-1 protein. This protein is expressed on the surface of telencephalic neurons and displays two types of adhesion activity, homophilic binding between neurons and heterophilic binding between neurons and leukocytes. It may be a critical component in neuron-microglial cell interactions in the course of normal development or as part of neurodegenerative diseases. [provided by RefSeq, Jul 2008] (NCBI Entrez Gene Database, 7087)

Link: http://www.ncbi.nlm.nih.gov/gene/7087
Set type: interacting protein
Association: protein-protein associations from low-throughput or high-throughput protein-protein interaction data
Measurement: association by data aggregation

Genes (5):
FBXO6, ITGAL, ITGB2, PSEN1, PSEN2
